# Regulatory T (Treg) cell_Stomach_Human

Organism: Homo sapiens
Source: Harmonizome dataset CellMarker Gene-Cell Type Associations
Set type: cell type
Association: gene-cell type associations by data aggregation
Measurement: association by data aggregation

Regulatory T (Treg) cell cell from Stomach tissue from Human (CellMarker)

Genes (13):
CD2, CD27, CD3D, CD3E, CD3G, CTLA4, ICA1, IL2RA, PDCD1, RNF19A, SIRPG, TIGIT, TNFRSF1B
